Set: Memantine
Species: Homo sapiens
Database: Harmonizome dataset DrugBank Drug Targets
Link: http://www.drugbank.ca/drugs/DB01043
Set type: drug
Association: protein-drug associations by manual literature curation
Measurement: association by literature curation

Genes (10):
- CHRFAM7A (CHRNA7 (exons 5-10) and FAM7A (exons A-E) fusion)
- GRIN1 (glutamate ionotropic receptor NMDA type subunit 1)
- GRIN2A (glutamate ionotropic receptor NMDA type subunit 2A)
- GRIN2B (glutamate ionotropic receptor NMDA type subunit 2B)
- CYP2B6 (cytochrome P450 family 2 subfamily B member 6)
- DRD2 (dopamine receptor D2)
- GRIN3A (glutamate ionotropic receptor NMDA type subunit 3A)
- HTR3A (5-hydroxytryptamine receptor 3A)
- SLC22A2 (solute carrier family 22 member 2)
- CYP2A6 (cytochrome P450 family 2 subfamily A member 6)
